Gene list: biogenic amine metabolic process
Species: Homo sapiens
Database: Harmonizome dataset GO Biological Process Annotations 2023
Description: The chemical reactions and pathways occurring at the level of individual cells involving any of a group of naturally occurring, biologically active amines, such as norepinephrine, histamine, and serotonin, many of which act as neurotransmitters. (Gene Ontology, GO_0006576)
Link: http://amigo.geneontology.org/amigo/term/GO_0006576
Set type: biological process
Association: gene-biological process associations from curated gene annotations
Measurement: association by literature curation

Genes (13):
- ATP7A (ATPase copper transporting alpha)
- SRM (spermidine synthase)
- SMS (spermine synthase)
- DDC (dopa decarboxylase)
- MAOA (monoamine oxidase A)
- TRH (thyrotropin releasing hormone)
- AMD1 (adenosylmethionine decarboxylase 1)
- SLC22A3 (solute carrier family 22 member 3)
- SULT1B1 (sulfotransferase family 1B member 1)
- HNMT (histamine N-methyltransferase)
- OAZ2 (ornithine decarboxylase antizyme 2)
- SLC29A4 (solute carrier family 29 member 4)
- ODC1 (ornithine decarboxylase 1)
